Organism: Rattus norvegicus
Source: Alliance of Genome Resources disease annotations
Evidence codes: IDA direct assay; IEA electronic annotation; IEP expression pattern; IMP mutant phenotype

Associated genes (96):
- Ago2 (argonaute RISC catalytic component 2): marker, IEP PMID:23927484
- Arc (activity-regulated cytoskeleton-associated protein): marker, IEP PMID:19262551; IEP PMID:30550948
- Avp (arginine vasopressin): marker, IEP PMID:21677651; IEP PMID:11709626; IEP PMID:17443128; 1 more | implicated via orthology, IEA based on AVP (Hsa)
- Bdnf (brain-derived neurotrophic factor): marker via orthology, IEA based on BDNF (Hsa) | marker, IEP PMID:25392083; IEP PMID:24055683; IEP PMID:26567727; 3 more
- Bmal1 (basic helix-loop-helix ARNT like 1): marker via orthology, IEA based on BMAL1 (Hsa)
- Calm1 (calmodulin 1): implicated, IDA PMID:11072096
- Calm2 (calmodulin 2): implicated, IDA PMID:11072096
- Calm3 (calmodulin 3): implicated, IDA PMID:11072096
- Camk4 (calcium/calmodulin-dependent protein kinase IV): marker, IEP PMID:11181917
- Cartpt (CART prepropeptide): marker, IEP PMID:26955782
- Cck (cholecystokinin): implicated via orthology, IEA based on CCK (Hsa)
- Clock (clock circadian regulator): marker via orthology, IEA based on CLOCK (Hsa)
- Cnr1 (cannabinoid receptor 1): implicated via orthology, IEA based on CNR1 (Hsa)
- Comt (catechol-O-methyltransferase): implicated via orthology, IEA based on COMT (Hsa)
- Creb1 (cAMP responsive element binding protein 1): marker, IEP PMID:34453331; IEP PMID:19108758 | implicated, IDA PMID:23035088; IDA PMID:25392083; IDA PMID:11331423; 5 more
- Crh (corticotropin releasing hormone): marker, IEP PMID:12782395; IEP PMID:25762751
- Crhbp (corticotropin releasing hormone binding protein): marker, IEP PMID:25762751
- Cry1 (cryptochrome circadian regulator 1): marker via orthology, IEA based on CRY1 (Hsa)
- Cry2 (cryptochrome circadian regulator 2): marker via orthology, IEA based on CRY2 (Hsa)
- Cyp2c24 (cytochrome P450, family 2, subfamily c, polypeptide 24): implicated via orthology, IEA based on CYP2C19 (Hsa)
- Cyp2c55 (cytochrome P450, family 2, subfamily c, polypeptide 55): implicated via orthology, IEA based on CYP2C19 (Hsa)
- Cyp2c6 (cytochrome P450, family 2, subfamily C, polypeptide 6): implicated via orthology, IEA based on CYP2C19 (Hsa)
- Cyp2c66 (cytochrome P450, family 2, subfamily c, polypeptide 66): implicated via orthology, IEA based on CYP2C19 (Hsa)
- Dbi (diazepam binding inhibitor, acyl-CoA binding protein): marker, IEP PMID:15950760
- Drd1 (dopamine receptor D1): marker, IEP PMID:20435100
- Drd4 (dopamine receptor D4): implicated via orthology, IEA based on DRD4 (Hsa)
- Egr1 (early growth response 1): marker, IEP PMID:30550948
- Fkbp5 (FKBP prolyl isomerase 5): implicated via orthology, IEA based on FKBP5 (Hsa)
- Fmr1 (fragile X messenger ribonucleoprotein 1): marker, IEP PMID:24810662
- Fos (Fos proto-oncogene, AP-1 transcription factor subunit): marker, IEP PMID:11122358; IEP PMID:12814374; IEP PMID:26727528; 2 more
- Fosb (FosB proto-oncogene, AP-1 transcription factor subunit): marker, IEP PMID:20438612
- Gabra1 (gamma-aminobutyric acid type A receptor subunit alpha 1): marker, IEP PMID:22486438
- Gabrg2 (gamma-aminobutyric acid type A receptor subunit gamma 2): marker, IEP PMID:12488536
- Gad1 (glutamate decarboxylase 1): marker, IEP PMID:15976529 | implicated via orthology, IEA based on GAD1 (Hsa)
- Gad2 (glutamate decarboxylase 2): marker, IEP PMID:15976529
- Gal (galanin and GMAP prepropeptide): marker, IEP PMID:12818715
- Gdnf (glial cell derived neurotrophic factor): implicated, IDA PMID:31710958 | marker, IEP PMID:11798749
- Gfra1 (GDNF family receptor alpha 1): marker, IEP PMID:11798749
- Gria1 (glutamate ionotropic receptor AMPA type subunit 1): implicated, IMP PMID:25716866; IMP PMID:12511956 | marker, IEP PMID:19084907; IEP PMID:18924138; IEP PMID:10822164; 3 more
- Grin1 (glutamate ionotropic receptor NMDA type subunit 1): marker, IEP PMID:23242725
- Grin2a (glutamate ionotropic receptor NMDA type subunit 2A): marker, IEP PMID:22486438; IEP PMID:23242725; IEP PMID:23113297
- Grin2b (glutamate ionotropic receptor NMDA type subunit 2B): marker, IEP PMID:23113297; IEP PMID:22486438; IEP PMID:23242725
- Grin2c (glutamate ionotropic receptor NMDA type subunit 2C): marker, IEP PMID:22486438
- Grin2d (glutamate ionotropic receptor NMDA type subunit 2D): marker, IEP PMID:22486438
- Grin3a (glutamate ionotropic receptor NMDA type subunit 3A): implicated, IMP PMID:34413203
- Gucy1a1 (guanylate cyclase 1 soluble subunit alpha 1): marker, IEP PMID:23113297
- Gucy1b1 (guanylate cyclase 1 soluble subunit beta 1): marker, IEP PMID:23113297
- Hcrt (hypocretin neuropeptide precursor): marker via orthology, IEA based on HCRT (Hsa)
- Hsp90aa1 (heat shock protein 90 alpha family class A member 1): marker, IEP PMID:22860061
- Htr1a (5-hydroxytryptamine receptor 1A): implicated via orthology, IEA based on HTR1A (Hsa)
- Htr2a (5-hydroxytryptamine receptor 2A): marker, IEP PMID:18801381; IEP PMID:26031442 | implicated via orthology, IEA based on HTR2A (Hsa) | implicated, IMP PMID:12398913
- Htr2c (5-hydroxytryptamine receptor 2C): marker, IEP PMID:26031442
- Il6 (interleukin 6): marker, IEP PMID:37112606
- Kcnma1 (potassium calcium-activated channel subfamily M alpha 1): implicated via orthology, IEA based on slo (Dme)
- Kcnu1 (potassium calcium-activated channel subfamily U member 1): implicated via orthology, IEA based on slo (Dme)
- Kdm4c (lysine demethylase 4C): implicated via orthology, IEA based on KDM4C (Hsa)
- Mapk1 (mitogen activated protein kinase 1): implicated, IDA PMID:23035088; IDA PMID:25711798
- Mapk3 (mitogen activated protein kinase 3): implicated, IDA PMID:23035088; IDA PMID:25711798
- Ngf (nerve growth factor): marker via orthology, IEA based on NGF (Hsa) | marker, IEP PMID:16252071
- Npy1r (neuropeptide Y receptor Y1): marker, IEP PMID:20028355
- Npy2r (neuropeptide Y receptor Y2): implicated, IMP PMID:21145691 | implicated via orthology, IEA based on NPY2R (Hsa)
- Nr3c1 (nuclear receptor subfamily 3, group C, member 1): marker, IEP PMID:11961084 | implicated, IDA PMID:25732140 | implicated via orthology, IEA based on NR3C1 (Hsa)
- Nr3c2 (nuclear receptor subfamily 3, group C, member 2): implicated, IMP PMID:25308750
- Ntrk2 (neurotrophic receptor tyrosine kinase 2): implicated, IDA PMID:24076087; IMP PMID:24899712; IMP PMID:26567727; 2 more | marker, IEP PMID:24055683; IEP PMID:26659122
- Oprd1 (opioid receptor, delta 1): implicated, IMP PMID:12814374 | implicated via orthology, IEA based on OPRD1 (Hsa)
- Oprk1 (opioid receptor, kappa 1): marker, IEP PMID:30075159 | implicated, IMP PMID:22515275; IMP PMID:12814374
- Oprm1 (opioid receptor, mu 1): implicated, IMP PMID:12814374 | implicated via orthology, IEA based on OPRM1 (Hsa)
- Pdyn (prodynorphin): marker, IEP PMID:30818133; IEP PMID:9045086; IEP PMID:21507157
- Per1 (period circadian regulator 1): marker via orthology, IEA based on PER1 (Hsa)
- Per2 (period circadian regulator 2): marker via orthology, IEA based on PER2 (Hsa)
- Pnoc (prepronociceptin): implicated, IMP PMID:10680585; IDA PMID:15464192; IMP PMID:21223310 | marker, IEP PMID:12093594; IEP PMID:21507157
- Pomc (proopiomelanocortin): marker via orthology, IEA based on POMC (Hsa) | marker, IEP PMID:11981131; IEP PMID:18180322; IEP PMID:23805290; 2 more
- Ppp1r1b (protein phosphatase 1, regulatory (inhibitor) subunit 1B): implicated, IDA PMID:25604667
- Prkg2 (protein kinase cGMP-dependent 2): marker, IEP PMID:23113297
- Prl (prolactin): marker via orthology, IEA based on PRL (Hsa)
- Prl2a1 (prolactin family 2, subfamily A, member 1): marker via orthology, IEA based on PRL (Hsa)
- Prl2b1 (prolactin family 2, subfamily B, member 1): marker via orthology, IEA based on PRL (Hsa)
- Prl2c1 (prolactin family 2, subfamily C, member 1): marker via orthology, IEA based on PRL (Hsa)
- Prl3b1 (prolactin family 3, subfamily B, member 1): marker via orthology, IEA based on PRL (Hsa)
- Prl3d4 (prolactin family 3, subfamily D, member 4): marker via orthology, IEA based on PRL (Hsa)
- Prl7a1l-ps1 (prolactin family 7, subfamily a, member 1 like, pseudogene): marker via orthology, IEA based on PRL (Hsa)
- Prl7a3 (prolactin family 7, subfamily A, member 3): marker via orthology, IEA based on PRL (Hsa)
- Prl7a4 (prolactin family 7, subfamily A, member 4): marker via orthology, IEA based on PRL (Hsa)
- Prl7c1 (prolactin family 7, subfamily c, member 1): marker via orthology, IEA based on PRL (Hsa)
- Prl8a5 (prolactin family 8, subfamily A, member 5): marker via orthology, IEA based on PRL (Hsa)
- Prl8a7 (prolactin family 8, subfamily A, member 7): marker via orthology, IEA based on PRL (Hsa)
- Ptger3 (prostaglandin E receptor 3): implicated, IMP PMID:10708732
- Slc1a2 (solute carrier family 1 member 2): implicated, IMP PMID:14750980
- Slc6a1 (solute carrier family 6 member 1): marker, IEP PMID:15976529
- Tat (tyrosine aminotransferase): marker, IEP PMID:11022015
- Tdo2 (tryptophan 2,3-dioxygenase): marker, IEP PMID:11022015
- Th (tyrosine hydroxylase): marker, IEP PMID:20973778
- Tlr2 (toll-like receptor 2): marker via orthology, IEA based on TLR2 (Hsa)
- Tnf (tumor necrosis factor): marker, IEP PMID:37112606
- Tph2 (tryptophan hydroxylase 2): implicated via orthology, IEA based on TPH2 (Hsa)
- Trpv1 (transient receptor potential cation channel, subfamily V, member 1): implicated, IMP PMID:30676422; IMP PMID:31998461

Further genes annotated to more specific terms (8):
Cyp2b1 Cyp2b12 Cyp2b14 Cyp2b15 Cyp2b2 Cyp2b21 Cyp2b3 LOC103691092

Disease: withdrawal disorder
A substance-related disorder that occurs upon the abrupt discontinuation/separation or a decrease in dosage of the intake of medications, recreational drugs, and alcohol.
Identifier: DOID:0060001
Synonyms: Drug Withdrawal Symptom; drug withdrawal symptoms; Substance Withdrawal Syndrome; Substance Withdrawal Syndromes; Withdrawal Symptom; withdrawal symptoms
Parent terms: is a substance-related disorder
Child terms with annotated genes: neonatal abstinence syndrome (12)
